Disease: Pain, Splitting
Species: Homo sapiens
Database: DisGeNET, all sources
UMLS: C0458257
Class: Sign or Symptom

Score 0.3 or more (49):
ADM, AKT1, ALB, AQP1, AVP, BDKRB1, BDKRB2, CACNA2D1, CNR1, COMT, CRH, CSF2, CSF3, DRD2, EDN1, GCH1, GRIN1, HCRT, HGF, NRG1, HOXD1, HRH1, HTR1A, HTR7, IFNA2,
IL1RN, IL2, KNG1, NPPA, NPPB, NPR1, NTSR1, OPRK1, OXT, PDYN, PENK, PNOC, POMC, SLC9A1, TAC1, TNF, TRH, VIP, TRPV1, TRPA1, HTR3B, PROKR1, PLCB1, DISC1

Score 0.1 to 0.3 (1):
ABCB1
